TBX3 (T-box transcription factor 3)
Homo sapiens, ChEA3, GTEx co-expression library

Content: the 300 genes whose expression follows the factor's most closely across GTEx samples

Co-expressed genes (300):
SOAT1, MAP3K15, MGARP, AS3MT, AKR1B1, FDXR, LINC01807, SLC16A9, CYP17A1, CYP11A1, CYB5B, EPHX1, KCNK3, C2CD2, CYP21A2, ALAS1, HSD3B2, STAR, RARRES2, ZNF275, PYY2, DHCR24, LINC00887, CYP11B1, LINC01502,
GSTA4, ABCB1, SCARB1, SNTB1, FDX1, RDX, AMHR2, CYB561A3, LONP1, SLC47A1, CREBL2, TMEM138, RGN, C1QTNF1-AS1, GALM, ZNF280A, SREBF1, ABCF3, HDHD3, ACSF2, LINC02691, SLC8B1, TM7SF2, RMDN2, PHACTR2,
GNS, PPIAP46, ASB4, MCOLN3, KLHL4, CLRN1, ZNF75D, GASK1B, PAPSS2, CTNNAL1, GSTA3, NR5A1, IDH1, MAP3K5, KCNJ5, MRPL49, VSTM4, CYP17A1-AS1, DDB1, AOX1, ABCC3, SLC40A1, NR0B1, HHAT, BORCS7,
SGSH, KCNN2, DUSP16, SLC23A2, ZSWIM5, POR, KCNQ1, RBBP7, BABAM2, TBC1D8B, ELP1, LINC01778, CTSA, WHRN, ADGRV1, CIMIP2B, TBC1D4, GSTA1, ST3GAL5, TMEM150C, IREB2, CD46, PEBP1, AADAC, PEX3,
LINC02363, SCAP, SEMA6A, ZBED10P, TKFC, SPTSSA, KLHDC8B, LINC01814, PARP3, MLEC, SLC16A2, SCPEP1, C8orf33, ALDH3A2, PRDX3, MRAP, NIT1, ACADVL, IFITM10, PRLR, MTRNR2L5, ATR, NEU1, MCFD2, MED12,
SAT2, CACNA1D, CCN3, TSPAN12, KCTD3, DLK1, MC2R, DLG5, EVX1, CELA1, BST2, MGST1, NCBP2L, SULT2A1, ARHGEF40, NAT9, LY6S-AS1, TRIM24, CERS2, PDGFD, UROD, GNPTG, AQP11, PNKP, VEPH1,
SLC35F5, ALAD, HOXA5, PORCN, GSTA5, PLBD2, NECAB3, MINAR1, EPHB4, GHDC, MORC4, DNAI3, ENOSF1, PLEK2, SHLD2, ECE1, LINC01852, SORD, C4B, ALKAL2, UNC119B, ARFGAP3, HSPD1, SNORA59B, PPIF,
TXN2, LRMDA, FBXO9, FADS2, ZNF503-AS2, SLC26A11, CYP2W1, HSD17B4, CYP21A1P, MCCC2, LDLR, CILK1, PDSS2, HIBADH, HELQ, KCTD14, PARP11, LINC00106, TMEM209, CAAP1, VAT1, ZNF836, RNF128, LINC00908, QPRT,
ABCA1, CLCN7, TCEAL9, HEBP1, TTC8, PBX3, RBM47, MISO1, NUP62CL, SRSF6, RARS2, ANKRD52, VSIG10, ZNF616, ZNF875, SEMA6A-AS1, DCTD, IVD, CLK2, AUH, LEMD1-AS1, ARFGEF2, LMBR1, ERGIC1, LRRC61,
BAHD1, TPD52L1, NRK, JADE3, RBKS, ALDH9A1, HSPA9, ZNF160, PLEKHA5, AKAP7, TXNRD2, KIF16B, MERTK, RAG1, ARRDC3, NBPF1, SERINC5, SLC46A1, WDR6, NHSL3, ARHGAP18, QPCT, GLMP, MCF2, CTTN,
MOCOS, ZNF737, SMS, USP40, WDR73, HSPE1, UBA1, COBLL1, L3MBTL3, MRPL33, GOLM1, ZNF761, CREB3L4, GPAA1, OSBP, LINC02476, H3-7, DMAP1, UNG, CCDC170, PAQR5, MMAB, RDH11, SMIM14, INTS9,
P3H2, MAN2C1, SLC5A8, MPV17, CYYR1, ZMIZ1-AS1, GMPR2, TMEM245, SH3BP5, PYROXD2, MYO7A, ERN1, APOE, GOLGB1, DDX5, SS18, TRUB1, SMARCA1, UQCC5, HDAC8, TMBIM6, KCNK2, ZNF626, CHCHD2, BDH2
